Organism: Drosophila melanogaster
Source: FlyEnrichr library GO Biological Process GeneRIF
Set type: genes linked to the term through PubMed papers that mention both

Genes (14):
beat-Ia, chinmo, sdk, kn, Inx3, Sidpn, Moe, Yif1, spen, ct, Sema1a, EcR, alphaTub84B, Eph

Gene list: dendrite development (GO:0016358)
